Organism: Homo sapiens
Source: ChEA3 tissue library, all tissues
Content: genes co-expressed with the factor in samples of this tissue

Co-expressed genes (300):
CRYBA2 RPL5P30 AC006994.1 RP11-295P9.13 KLHL3 PCDH7 TRIM3 PAK6 GCLM ABCA5 HMGB3P7 MTRF1L ZG16 EYA3 CDH17 KRT20 PLS1 NRSN2 HHLA2 RP11-713H12.2 GPA33 GPD1L SLC26A3 GUCY2C DCAKD
CLCA1 CLRN3 PRR15 LGALS4 USP31 TUBAL3 UCN3 NKIRAS1 NHS CCNYL1 NDUFB10P2 ZNF335 EPCAM TMIGD1 ZER1 NLRP4 TSPAN8 PRR15L ISX AOC1 CTD-2126E3.5 MYO1A FCGBP ACE2 NPM1P41
MEP1A TUBB7P MAOA GUCA2A NLRP13 RP11-98D18.7 PIGR ATP8B1 TUBB8P7 ACCSL SI MEP1B ZAR1L PHGR1 WFS1 GBA3 POF1B USH1C KPNA7 MUC17 MARCHF4 CDX1 ACTL8 PDE8B NLRP9
MYO1D TUBBP5 FABP2 H1-8 MUC13 MALRD1 CHP2 PABPN1L CLIC5 MOGAT2 HSD11B2 GDF9 GNA11 CDHR2 SLC5A1 FABP6 JAZF1 ULK4 TUBB8 NAT2 APOBEC1 MKRN6P NLRP11 SLC9A3 IRAK4
CDX2 MYO5B SLC26A2 BTNL3 CPO EPB41L4B FGF14 MISP FAM3D UGT2A3 BTNL8 CLOCK TEF TMEM252 NXPE4 GCNT3 CCDC68 NXPE1 CES2 SOWAHA SLC51B ZNF662 TUBB8B ENPEP ACSL5
CFAP58 ZNF840P SLC5A11 TUBB8P4 RETNLB PHKB BACE1 XPNPEP2 TUBB8P10 CDHR5 RBP2 MYH14 SLC10A2 MALL C11orf40 TRIM77 HNF4G ENTPD8 ZP4 CEACAM5 FAM13A EPS8L3 FABP1 SLC6A19 GUCA2B
PTPRH TLE6 SDCBP2 SLC7A9 CUL7 TPD52 TUBB8P9 EBLN1 TMEM238L B3GNT3 PPP1R14D CCNDBP1 MTTP C1orf115 EZHIP NHERF4 PTCHD3P1 SELENOP ZHX3 CLCA4 PTGER1 SH3D19 MGAM2 VIL1 NLRP5
MTMR3 MTMR11 PRAP1 AHCYL2 SLC13A2 OOEP TECTA DNMT1 CUBN CCNB3 SLC35D1 WEE2 NEUROD1 CYP2J2 LRRC19 RLIG1 ST6GALNAC1 AMPD2 SH2D4A MTUS1 TPRXL LYPD8 ABCG2 FUT3 PDE4DIP
BOD1 FIGLA NR1H4 LRRC66 ZAR1 COBL GPR39 UGT2B17 RP11-545M17.2 PADI6 PATJ RP11-91P24.1 ARHGEF12 VIPR1 ZP2 C17orf78 SUPT20HL2 VILL B3GALT5 ADTRP VPS13D KLF5 CDC50B DPEP1 CGN
ANKH BMPR1A SLC39A5 DMBT1 PCP4L1 REC114 TRAK1 HNF4A CLDN7 OR8G5 SLC3A1 ACE OLFM4 GEMIN5 DEFA6 SLC5A12 IPO8 RP11-51L5.5 SLC46A3 BRPF1 NECAB2 CYP4F12 ACOX1 GPR15LG EIF4E1B
MUC3A FER1L6 NMRK1 LDLRAP1 ALDOB GTF2A1L BCL2L10 AMN MS4A12 TENT4A LIMA1 TM4SF20 C11orf86 ENTPD5 SLC6A5 ITLN2 ARFGEF3 SUCLG2 UGT1A10 RP11-271C24.3 N4BP2L2 UNC13C HEPH CHD7 ITLN1
KLF9 DPP4 RP11-400G3.5 NCAPD2P1 SYNPO PTPN3 PLB1 KHDC3L THRB ADGRG7 NR1I2 APOA4 MGAM CCL25 APPL2 RP1-253B10.1 RP11-83A24.1 AMBRA1 CMTM4 TMEM54 VPS41 DPPA3 MYO7B DMRTB1 SLC4A4

Transcription factor: NR3C2 (nuclear receptor subfamily 3 group C member 2)
